Organism: Canis lupus familiaris
Source: Gene Ontology annotations
Aspect: biological process
Evidence codes: IEA electronic annotation

Genes annotated directly (2):
- CRP (C-reactive protein): involved in, IEA
- ITGAV (integrin subunit alpha V): involved in, IEA

Further genes annotated to more specific terms (7):
ABHD5, NR1H2, PPARA, PPARD, PPARG, TTC39B, TTC39D

GO term: negative regulation of lipid storage
Any process that decreases the rate, frequency or extent of lipid storage. Lipid storage is the accumulation and maintenance in cells or tissues of lipids, compounds soluble in organic solvents but insoluble or sparingly soluble in aqueous solvents. Lipid reserves can be accumulated during early developmental stages for mobilization and utilization at later stages of development.
Identifier: GO:0010888
Parent terms: is a regulation of lipid storage; is a negative regulation of cellular process; is a negative regulation of lipid localization
Regulates: negatively regulates lipid storage
Child terms with annotated genes: negative regulation of cholesterol storage (6); negative regulation of triglyceride storage (1)
